# Ccnk (cyclin K)

Organism: Mus musculus
Source: ChIP-Atlas target genes
Method: ChIP-seq peaks within 1 kb of the transcription start site, averaged over public experiments; at most 1,000 genes are listed

Genes ranked by mean peak score (1000):
Ino80d, Pcbp2, Socs6, Zfx, Atxn7l3b, Ubap2l, Ltap1, Nipsnap2, Hectd1, Dis3l, Wdr41, Hmgxb4, Ankrd52, Sdhaf2, Cpsf7, Eif4h, Nrf1, Setd2, Selenot, Tlk2, Myl4, Cdc27, Sem1, Psmd3, Rac1,
Kdm3b, Arglu1, Dtwd2, Rbbp6, Prpf39, Zfp746, Dhx15, Ndfip1, Secisbp2l, Oxsm, Ngly1, Lemd2, Vcp, Marchf5, Cpeb3, Ptpmt1, Mmadhc, Cnih1, Prcc, Rnf103, Amfr, Kcmf1, Elavl1, Nacc1, Mkln1,
Dhx30, Cnbp, Map2k4, Aven, Fip1l1, Smarce1, Zfp319, Usb1, Usp47, Kat6a, Npepl1, Ube2l3, Smndc1, Fgfbp3, Mreg, Map4k5, Atl1, Trim44, Thrap3, Rapgef1, Kdelr1, Rcn2, Pdcd7, Zbtb8os, Rbbp4,
Dab2, Nae1, Ca7, Hnrnpm, Klhl22, Clk3, Ube2i, Tpbgl, Adprs, P2ry1, Exosc8, Alg5, Cul1, Armh3, Tarbp1, Hjurp, Atp5mc2, A730008H23Rik, Zmynd11, Aplp2, Ahctf1, Unc5b, Myrf, Cpq, Tppp,
Rbm17, Prr5l, Wrap53, Trp53, Mff, Plcb1, Pkd1, Rptor, B4galt4, Scarb2, Smg1, Atad2b, 2300009A05Rik, Rai1, Rnf187, Ythdf3, Snrpd1, Sh3glb1, Fnbp1, Rab2a, Nsmce4a, Ctbp2, Map3k5, Kctd1, Med4,
Arl2bp, Rnf144a, Rpap3, Endod1, Prdm15, Sac3d1, Ptpn9, Adcy9, Cilk1, Rbm12, Macir, Epm2a, Cpne1, Rnf8, Adrm1, Dido1, Prep, Asmt, Setd3, Hace1, Ccnk, Klhl9, Vps36, Pex7, Irf2,
Hipk3, Rnf14, Sema3f, Cwc22, Ranbp2, Kdm1a, Ipo7, Zfp606, Dhrs13, Zkscan8, Sfpq, Selenoo, Orc4, Mbd5, Zfp592, Top2b, Pxylp1, Cpsf6, Ube2d1, Mthfd2l, Klhl42, Tusc1, Rbm25, Eef2k, Nuak1,
Katnbl1, Tcea1, Rc3h1, Rab11fip2, Ube2j1, Pkn3, Tmtc4, Setmar, Mettl9, Slc10a7, Rbmxl1, Dicer1, Rbm12b2, Gpr62, Scyl3, Ccdc117, Atp1b1, Prpf8, Itgb1, Zfp655, Skp1, Phc2, Ctif, Upf1, Scmh1,
Polr2m, Usp3, C2cd2, Ampd3, Pink1, Lgr4, Cgas, Asph, Ascl2, Zxdc, Xpc, Slf1, Lsm3, 2210408I21Rik, Pura, Acbd4, Abhd17c, Zc3h7b, Ube3a, Rnf149, Fbxw4, Fam53a, Il12rb2, Asap1, Vps4a,
Phrf1, Usp24, Mrpl48, Rps6, 1110004F10Rik, Gjd3, Dap3, Ric8b, Nav2, Pum2, Cebpg, Nlrx1, Trnau1ap, Ets2, Tnfrsf21, Ppm1n, Kcnh1, Galnt9, Btf3, Mtcl2, Mfhas1, Syngr2, Nipbl, Fdx1, Cnnm3,
H2ax, Syk, Ktn1, Rpl27, Brd7, Uqcrh, Rbm6, Pank1, Lrrc41, Hspa5, Tmem17, Pcbd2, Gsk3a, Zcrb1, Tars3, Pphln1, Kit, Psd4, Dennd4c, Stk32c, E130308A19Rik, Cnnm1, Psmd14, Pgap2, Nup98,
Prex1, Oasl1, Herpud2, Axin1, Naa25, Tsen15, Brd3, Nap1l1, Ext2, Rpgrip1l, Rftn1, Rexo1, Fto, Slfn10, Nxf1, Nr2f6, Cars2, Ttc7b, Ago2, Rnpepl1, Pkd2, Fbxl17, Casd1, Eif3a, Met,
Naa15, Amdhd2, Ube2k, Sspn, Smim14, Polr3e, Shisa2, Scaf8, Rragc, Xxylt1, Uri1, Kdm4b, Fam20c, U2af1, Emb, Rapgef5, Pdcd6ip, Lsm6, Ddx47, Scyl1, Rnf217, Fgfr1, Dld, Bpnt2, Nup214,
Nefh, Med15, Ap1b1, Rabl6, Mrpl3, Dek, Lipt2, Gnas, Foxf1, Dgcr8, Ptbp2, Pkn1, Dop1a, Vrk2, Srrm1, Slc22a3, Igf2bp3, Fam98b, Atg2a, Zdhhc1, Mrfap1, Ermp1, Ercc4, Atl3, Clmb,
Zbtb45, Map3k20, Snrpe, Rpl36, C2cd4b, Trappc2b, Rdh14, Ice1, Exd1, Chp1, Rnls, Dazl, Trim8, Tnpo1, Napa, Gda, Prkcz, Csnk1d, Atp9b, Trappc6b, Smarcad1, Kdm4d, Fbxw5, Cwc15, C8g,
Hps5, Gtf2h1, Pan3, Ier5l, Col13a1, Snx4, Mcmbp, Kansl3, Hsd17b12, Galnt11, Dut, Api5, Usp14, Poglut3, Pafah1b1, Fzd8, Uimc1, Srebf1, Sec24b, Lsm11, Zbtb7c, Topbp1, Tmco4, Slc25a15, Fam163b,
Cep15, Ulk2, Pde12, Slc72a1, Asb6, Proser2, N4bp2l1, Mtpn, Misp3, Luc7l, Fxn, Elac1, Znhit2, Trp53rka, Snx15, Sltm, Kifbp, Fmnl2, Zswim8, Snrnp70, Rae1, Jph3, Dis3l2, Whamm, Tmem215,
Rxylt1, Mcur1, Klf5, Dnajc11, Zfp771, Zbtb44, Ube2r2, Pdxp, Exoc6, Capn2, Tmem158, Rplp0, Rmp64, Lysmd4, Gpr27, Evi5, Tmem14a, Svep1, Stox1, Sod1, Orc2, Adgra2, Zkscan17, Smyd2, Smarcb1,
Psph, Gab1, Cct6a, Baz1b, Slf2, Lmo1, Eid2b, Aco1, Slc2a13, Pvr, Diaph3, Crebzf, Zfp326, Zc3hav1l, Wdr43, Pom121, Flt4, Xylt1, Ptpn11, Kif13a, Zfp398, Srsf11, Parp1, Mdm4, Iqcb1,
Ino80, Eaf2, Dyrk1a, Dennd1a, Zfp74, Vsig10, Ubqln4, Serac1, Nploc4, Lamtor2, Gtf2h5, Efnb2, Chtop, Zpbp, Tgfbr2, Pfn4, Galnt7, Fzd7, Fam133b, D030056L22Rik, Cep43, Tcp1, Mrpl18, Kif5b, Smad1,
Rin3, Rbm33, Cox18, Asap2, Tbc1d20, Slc25a36, Recql4, Pja2, Numa1, Lrrc14, Lrig3, Kdm4c, Hltf, Eloa, Ccar1, Ankrd10, Zfp639, Ube2ql1, Synm, Spart, Sipa1l1, Psma3, Pcgf3, Nt5e, Klhl26,
Kcnc4, Itpripl2, Hint1, E2f5, Arih1, Ambra1, Nrbp1, Bach1, Atp6v0b, Adck2, 1700016H13Rik, Vav3, Tjp2, Olig1, Hnrnpul1, Gm9222, B4galt6, Zfp422, Senp6, Pskh1, Pif1, Pdf, Nrtn, Gm5617, Ffar4,
Csnk1e, Cand1, Samtor, Tcte3, Snw1, Micall1, Maf, Dynlt2a2, Ermardl1, Dynlt2a3, Tm2d1, Szrd1, Stk24, Srp54c, Srp54b, Rusc2, Pdpr, Gm33989, Faf1, Eif2s2, Ccdc71l, B3gnt7, Zfp62, Zbed4, Tm9sf3,
Smurf2, Rtraf, Rab28, Ppil3, Nif3l1, Extl3, Zfp64, Rpl24, Pnn, Pcid2, Ncbp3, Kpna6, Kcnip3, H3c6, Fbn1, Cul4a, Atp6v1g1, Arhgap39, Ankrd40, Ube2q2, Sh3rf1, Lrrc58, Kdm2b, Gxylt2, Fzd2,
Frs2, Ern1, Trpc4ap, Ppp1r9a, Pgp, Parp12, Otub2, Nrp1, Nckipsd, Mlh1, Lif, Epm2aip1, Ehmt1, Dtnb, Dact1, Ccnt2, Trak2, Nudt17, Nckap1, Gabpb1, Flt1, Fbxo4, Fam120a, Cbll1, Aldh5a1,
Acvr2b, Zc3h4, Tpr, Slc48a1, Rps15a, Rcbtb2, Odr4, Mettl8, Ebf1, Dcaf17, Apc, Wbp11, Nsmaf, Nptxr, Micos10, Mcoln1, Ilkap, H1f4, Efcc1, BC049715, Ano10, Xrn1, Vps37a, Top1, Pds5a,
Pacs2, Fem1b, Cnot7, Celsr1, Bnc2, Arih2, Rab11b, Cers2, Cct4, Anxa9, Uqcrfs1, Tmbim1, Ero1a, B3glct, Atg16l1, Hapstr1, Ndufv2, Mtdh, Mmaa, Gtf3c3, Copb1, Akt1, Vdac1, Thap3, Syt17,
Rc3h2, Lypd6, Kpna2, Dnajc1, Crppa, Polr1f, Tfdp1, Tbc1d9b, Rhpn2, Prag1, Lman2, Haus4, Egr2, Dusp2, Def8, Cnot4, Carnmt1, Acer3, Ubr3, Rsrc1, Rp9, Rnf7, Ppp2r3a, Ppp1r9b, Lpgat1,
H3c11, Flvcr1, Dse, D3Ertd751e, Cox7c, Cep68, Arhgap20, Susd1, Slc35d1, Slc27a4, Pip5k1b, Ncor2, Fndc10, Fem1c, Dlc1, Oprd1, Nat8l, Mtmr2, Slc71a2, Lrpap1, Lacc1, Cdk1, Ccdc122, Tcea2, Smad5,
Sf3b3, Scaf11, Rbm12b1, Phf2, Nrarp, Klhl21, Cog4, Bcl7c, Ubxn2a, Trdmt1, Sox18, Qtrt2, Prickle1, Pole4, Grtp1, D5Ertd579e, Commd7, Ckap5, Ccdc191, Usp34, Eif4e3, Eif3e, Dennd5b, Cdk14, Wapl,
Tmem64, Map3k2, Lrrc47, Gins4, Dgcr2, Cfl2, Bhlhe23, Zfand5, Ythdc1, Unc50, Txn1, Trim65, Sgo1, Rdx, Ppp3cb, Gtf3c4, Ddx31, Coa5, Chn2, Zfp157, Ttc28, Stxbp6, Sh2b2, Pdlim1, Ddhd1,
Tpt1, Socs1, Rgs9bp, Rab11fip1, Otud1, Nup42, Ndufb1, N4bp1, Mios, Itprid2, Cpsf2, Zscan25, Trpm7, Trim47, Tmem238, Smc6, Rsad1, Slc66a3, Pdik1l, Isl1, Hdgfl3, Gen1, Ylpm1, Vps18, Tcaim,
Rnf138, Rbm27, Paip1, Nup210, Mettl25, Lrp5, Kpna4, Dipk2a, Cpox, Ccdc59, Bmp7, Tprn, Tbc1d30, Slc4a11, Mkrn2, Klhl8, Hnrnpab, Gatad1, Fnbp4, Enox1, Ccnj, Ube2d2a, Tent2, Ptprj, Mgat5b,
Fnbp1l, Eif3m, Cd81, Tmem165, Rpl19, Phlpp2, Ccny, C2cd4a, Bcl7a, Rab11fip3, Ppm1b, Dnajc6, Cebpb, Zbtb8a, Ywhab, Rgs7bp, Ptp4a2, Nt5c2, Nmnat1, Lzic, Ina, Igfbpl1, Gpd2, Fxr2, Tnrc6c,
Spdye4b, Slit3, Rbak, Mapk8ip3, Irf1, Hif1a, Trrap, Tbl1xr1, Natd1, Mib1, Lysmd2, Itpkb, Itch, Gse1, Gosr2, Egln3, Dnajc16, Arl4a, Unkl, Slc22a23, Larp1, Ilrun, Hsp90aa1, Fam174a, Cpsf1,
Brd10, Zfp148, Sipa1l2, Rnf146, Rassf8, Pmp22, Nedd4l, Gpd1l, Pofut4, En2, Ddx59, Cibar1, Anapc10, Akap1, Abce1, Ttll11, Snrpb, Rimbp3, Man1a, Dennd6b, Urgcp, Srf, Slain2, Nsd3, Hnrnpa0,
Eef1akmt2, Cebpd, Cdv3, Cacnb2, Tnks2, Stx17, Rrp1b, Rcc1, Phc3, Man1a2, Gmpr, Furin, Fam3c, Ctcf, Cntln, Adss, Zc3h12c, Rcor2, Larp1b, Grsf1, Cndp2, Zfyve28, Spry1, Senp5, Rhobtb3,
Pcgf2, Ola1, Higd1a, Efr3a, Dock8, Dnajb6, Dag1, Cul5, Cfap99, Adgrg6, Adam10, Shtn1, Pkp4, Panx1, Gid4, Fbrs, Dnajb1, Ccdc148, Abtb2, Sh3pxd2a, Map3k3, Birc6, Zfp664, Vps54, Sfxn1,
Pdzrn3, Nfkb1, Macroh2a1, Iqgap2, Gspt1, Gja3, Ccdc92, Relt, Ppp3cc, Pank3, Gsr, Camk2b, Ankrd50, Acot2, Susd6, Prkar2a, Plekha7, Pals2, Morc2a, Gnaq, Fam174b, Ccdc3, Wdfy3, Usf2, Tgfbr3,
Spag9, Nfatc3, Rb1cc1, Rassf2, Ppp1r2, Unc5a, Tmem131l, Slc41a2, Fasn, Edem1, Degs1, Antxr1, Tmem43, Jmy, Fam53b, Cnpy1, Chchd4, Abcb10, Spink10, Ripor1, Prpf4b, Hnrnpr, Fgf18, Fbxo38, Eid1
